Organism: Macaca mulatta
Source: Gene Ontology annotations
Aspect: cellular component
Evidence codes: IBA biological aspect of ancestor; IEA electronic annotation; ISS sequence or structural similarity

Genes annotated directly (5):
- RAB11FIP2 (RAB11 family interacting protein 2): is active in, IBA | located in, IEA
- ARHGAP25 (Rho GTPase activating protein 25): is active in, IBA | located in, IEA
- MEGF10 (multiple EGF like domains 10): located in, IEA | is active in, IBA
- AIF1 (allograft inflammatory factor 1): located in, IEA; ISS
- BIN2 (bridging integrator 2): colocalizes with, IBA; IEA | located in, IEA

Genes annotated directly: located in, IEA (19):
RAC1, AGER, MYO1G, ARHGAP12, ABCA7, ANXA1, RACK1, CDC42SE2, PEAR1, TICAM2, SYT11, DNM3, TNF, SH3BP1, TLR4, RAB31, CORO1A, DNM2, ADGRB1

GO term: phagocytic cup
An invagination of the cell membrane formed by an actin dependent process during phagocytosis. Following internalization it is converted into a phagosome.
Identifier: GO:0001891
Parent terms: is a cellular anatomical structure; part of plasma membrane
